WP_EV_RELEASE_FROM_CARDIAC_CELLS_AND_THEIR_FUNCTIONAL_EFFECTS
Homo sapiens, MSigDB 2026.2.Hs, WikiPathways

EV release from cardiac cells and their functional effects

Exact source: WP3297

Members (7):
- CXCL12 (C-X-C motif chemokine ligand 12)
- ERBB4 (erb-b2 receptor tyrosine kinase 4)
- KLF2 (KLF transcription factor 2)
- MIR143 (microRNA 143)
- MYB (MYB proto-oncogene, transcription factor)
- PRL (prolactin)
- RGS16 (regulator of G protein signaling 16)
